GO term: development of animal secondary male sexual characteristics
Species: Sus scrofa
Database: Gene Ontology annotations
Description: The process whose specific outcome is the progression of the secondary male sexual characteristics over time, from their formation to the mature structures. In male mammals, examples include growth of axillary, chest, and pubic hair, voice changes, and testicular/penile enlargement. Development occurs in response to sex hormone secretion.
Identifier: GO:0046544
Synonyms: development of secondary male sexual characteristics; development of secondary male sexual characteristics, sensu Metazoa
Parent terms: is a development of animal secondary sexual characteristics; part of male sex differentiation
Aspect: biological process
Evidence codes: ISS sequence or structural similarity

Genes annotated directly (1):
- STAT5B (signal transducer and activator of transcription 5B): involved in, ISS
